hyperlysinemia
Homo sapiens, Harmonizome dataset DISEASES Text-mining Gene-Disease Association Evidence Scores

An amino acid metabolic disorder that involves an abnormal increase of lysine in the blood. (Human Disease Ontology, DOID_9274)

Set type: disease
Association: gene-disease associations from automated text-mining of biomedical literature
Measurement: association by text-mining

Genes (15):
SCCPDH AASS PC OTC PTPRZ1 NADK ASS1 DNAH8 GSR G6PD GSTA3 GSTA2 GSTA4 DECR1 GSTA1
